Organism: Xenopus tropicalis
Source: Alliance of Genome Resources disease annotations
Evidence codes: IEA electronic annotation

Associated genes (1):
- polr3b (polymerase (RNA) III (DNA directed) polypeptide B): implicated via orthology, IEA based on POLR3B (Hsa)

Disease: hypomyelinating leukodystrophy 8
A hypomyelinating leukodystrophy characterized by autosomal recessive inheritance of early childhood onset of cerebellar ataxia, mild intellectual disabilities associated with diffuse hypomyelination and variable development of oligodontia and/or hypogonadotropic hypogonadism that has material basis in compound heterozygous mutation in the POLR3B gene on chromosome 12q23.
Identifier: DOID:0060797
Synonyms: 4H leukodystrophy 2; cerebellar hypoplasia with endosteal sclerosis; endosteal sclerosis-cerebellar hypoplasia syndrome; HLD8; hypomyelinating leukodystrophy 8 with or without oligodontia and-or hypogonadotropic hypogonadism
Parent terms: is a autosomal recessive disease; is a cerebellar ataxia; is a hypomyelinating leukodystrophy; is a osteosclerosis; is a Neurodevelopmental Disorders
